microRNA set: FAM110A
Species: Homo sapiens
Database: miEAA, NPInter mature

microRNAs (1):
- hsa-miR-744-3p
